Kinase: DYRK1A (dual specificity tyrosine phosphorylation regulated kinase 1A)
Organism: Homo sapiens
Source: KEA3, prePPI library
Content: binding partners predicted by PrePPI

Interacting proteins (780):
USF3, MSN, CREB1, XPO1, CLK3, SFN, AMHR2, ACOX1, RNF111, CHD1, PPP1R2, MAP3K1, ZAP70, LMTK2, EMX1, MAPK12, HSPA1L, GIT1, ERN2, STK17B, FRK, CDK8, SQSTM1, NAA50, MAK,
MAPK14, ADNP, TRIB3, SPEG, NRBP1, AKT3, MYO3B, TNNI3K, HSPD1, GRK1, PHKG2, DNM2, ASAP1, MAPKAPK5, TPR, SIK2, USP22, EP300, YES1, KSR2, AMPH, MED13, MEX3B, SMAD2, POTEF,
MTOR, EPHB4, CLTC, WNK1, SCYL3, DYRK1B, BMPR1A, LCORL, TAOK2, PAK4, ANKRD44, HSP90AB1, CDK14, FLT1, DEDD, ERBB3, EZR, HMGXB4, ROCK1, PDCD6IP, CSNK1A1L, RAD23B, CDK12, EHMT1, MAP3K3,
ATM, FAM53C, FNTA, KAT2B, CTNNB1, PABPC1, BRSK1, ACVR2B, STK38, GNAI2, CCNB3, RPS6KB2, RIOK1, HACE1, OTUD7B, JMJD6, EIF2AK2, IL6R, LIMS1, MARK3, IRAK1, CAMK2A, CCNE1, DGKQ, CCND2,
PAK2, DSTYK, DLX3, KSR1, PXK, TRIM37, IGF1R, MACF1, PRKAR2A, H2BC11, CNOT4, TNKS, PPFIA1, CUL5, ARX, CDKL1, MRE11, PRKACA, UBR5, DICER1, PAK6, LATS1, MAP2K7, DAPK3, EIF2AK1,
SGK3, CORO1C, PRKAR1A, PPP1CB, GSK3B, CNOT1, MKNK2, CTR9, BRAF, PPP2R5A, IRAK3, ATP1B1, EGLN2, SNRK, FGFR4, TRAF3, SIPA1L1, DLX2, MAP3K13, WNK3, ANKRD52, TNK1, TTN, MAP3K7, CHUK,
ABCD3, CCNK, ATXN7, MYH9, CDC42BPG, RPS6KA6, CLK1, DYNLL2, IBTK, NFKB2, SON, TESK1, CDC37, MAST4, KANSL1, GRK2, RAC1, ROR2, NLK, NSMAF, CDK7, ACVR1C, NEK10, TEC, MASTL,
BRSK2, STRADA, GRK6, GRK5, MAP3K10, CDK16, TBCK, CCNJ, DAPK1, CNOT2, HIPK4, GSK3A, APC, PKN2, LIPH, POTEI, PPP1R3F, MAP2K1, RPS6KC1, TANC1, CAMK1D, FNTB, NFKBIA, PKN1, STK38L,
RIPK1, CCNG1, HCK, NRAP, LMTK3, ASB6, JAK3, PPP1CA, STAT3, CUL4B, ANKRD11, CCNL2, NEK2, SF3B1, PRKACB, IL6ST, NTRK1, NCK1, TRIM28, RBM8A, MAP2K4, SPOPL, RCOR1, ID2, SNCA,
ACTN2, PHKG1, KALRN, CCDC8, EGFR, SETD2, MAP3K15, CLK4, GAB2, PLS3, GLCCI1, HAPSTR1, RIPK4, STK40, TRPM7, GNB1, PRKAR2B, PHIP, SRMS, MAPK6, PNCK, MAP3K9, USP7, FEM1C, PPP2R5C,
HNRNPH3, CILK1, TOP2B, USP4, MAPK1, MAST2, NEK4, FOXR2, CSNK1G1, RYK, TSSK3, CCNE2, CDKN2A, PAFAH1B1, ESYT2, ASB7, MAPK8, HIPK2, PIK3R1, MAPK3, PIK3CA, CAMKK1, PRKCI, PEX10, PABPC1L,
KAZN, PRKD2, SRCIN1, PRKCD, MAP4K1, RIOK3, CDK5, NFKBIZ, CNPPD1, CTBP1, CAND1, DYRK2, TAOK3, SGK2, TP53BP2, TBP, PRKD3, PLK3, CDK11A, MAPK15, KIAA0232, MAPKAPK2, MYO3A, DYRK3, ERN1,
TIE1, TSSK2, PABPN1, CDK4, RBMX, FEM1B, LZTS2, GNAQ, PRKG2, ANKRD12, CCND3, CASK, BAZ1B, PIAS1, MKNK1, CLK2, FYN, ERBB4, TUBB, PDGFRB, CHEK2, ANKRD33, PRKAA1, PKNOX2, SRSF4,
KANK2, ABL2, GNA13, CCNF, PSKH1, CDK5R2, H2BC3, FN1, PAK1, BMPR1B, CCNP, SBK1, ANKRD13C, NEK6, CRBN, SMG5, SCYL2, SSH2, CDK3, YWHAG, VTN, ERRFI1, FES, MAP3K5, HDAC4,
MPHOSPH8, TAF1, ACTN4, CAMKV, NUAK1, P4HA1, MAP3K20, ABI1, PDGFRA, MOB1B, WASHC2A, FOXO1, SETD5, FEM1A, TAOK1, TRIO, PRKCA, H4C16, STK32B, PRKDC, IL12RB1, HNRNPR, DCAF7, MAPK9, BUB1,
KIT, CCNG2, CD6, ROR1, PDGFB, STK25, ANKRD28, SEPTIN7, EPHB2, STK26, CCNI, NEK11, NAA16, ACVR1B, RBL2, STK33, CHEK1, MAST3, CD81, ACTN3, MATK, PLK2, CUL4A, BARD1, GIT2,
MAP2K3, LYN, YWHAB, MINK1, RAD50, CDK17, EIF2AK3, CSNK2A2, TMCC1, H3-3A, SLK, CDKN1B, BTRC, POMK, P4HA2, PTBP2, STK4, AGAP1, JAK2, PEAK1, SREK1, CAMK2B, TESK2, SGK1, HSPH1,
DCAF5, SOCS3, RPS6KB1, MIER1, TGFBR1, TROAP, XRN1, RB1, STK35, RIPK2, MAP3K12, DAPK2, STK3, CSK, NUP43, TBK1, ABL1, PRKD1, PRKCZ, UHMK1, TTBK2, MAP4K5, FGFR2, CDK20, ACVR1,
AURKC, PPP1R12A, SLAIN2, EMSY, HIPK3, CLIP3, CDC7, ASB16, PTK2B, CAMK2G, EIF2S1, CLASRP, MAPK7, WDR82, SRSF5, BMPR2, KDM4B, JAK1, ULK4, CCNC, HSPA5, GABPB1, CCAR1, MAP2K6, CCNA2,
PKMYT1, LCK, UBR1, GIN1, GLI1, GRK4, FGR, GOLGA4, RNF169, JUN, PRKCQ, STAT1, CIT, FGFR1, SIN3A, KRAS, ATG16L1, MAPK13, TASOR2, PPP2CA, ERBB2, MAP4K2, VRK3, MOK, GTF2B,
ANKRD65, FLT3, NOTCH1, TONSL, ANKRD17, ITGB2, VHL, TLK2, SRC, MAP3K2, HDAC1, HNRNPU, ACAP2, MMS19, MOV10, HNRNPA2B1, ITGB3, FAM117A, HMGB2, CDK1, PHYHIP, MAPK11, SIK1, NEK7, PINK1,
DGKI, MAPK10, MAP2K5, MAP3K8, PRKCE, SRSF1, RET, CCNT1, PRKACG, ANKRA2, BMX, MIB1, SHPRH, DYNC1I2, MAP4K3, INSR, TNKS2, CDK2, LTK, TTBK1, STK32A, CCNY, ABI2, NOTCH2, MAPK4,
CUL1, CANX, PRKAA2, TEK, TNK2, MAP4K4, KMT2A, STK17A, CSNK1G2, RAD21, CAMK1, PTK2, DGKZ, INTS2, DIPK2A, CDK6, PIM1, RICTOR, MAP3K14, DDR2, NBN, NEDD4L, WDR48, STK24, ARAF,
KIDINS220, CUL3, NTRK3, PABPC3, LIN52, ELAVL1, NEK9, IRAK4, FAM117B, GALNT1, CDK15, OXSR1, STK11, GRB2, ANKRD10, RAF1, CDK9, TSSK4, ACTN1, LIMK1, AKT2, FRS2, VRK2, TRIB1, CSNK1A1,
PAK5, TCERG1, CSNK2A1, ANKRD50, USP15, DNAJA2, ATF2, YWHAE, SMG1, CDK13, PRP4K, CCNB1, CASP8AP2, SUMO2, AAK1, SRPK1, PRKAR1B, CAMK2D, SMAD3, TBL1XR1, CAB39, CAMK1G, CBL, DCLK2, UVRAG,
ANKRD6, SF3A1, RBM27, HNRNPK, NF2, TLK1, HMGB1, RBBP5, RFPL2, CSNK2A3, SIRT1, CD44, PAN2, ASB8, SH3GL2, ULK2, NUAK2, ILK, WEE1, PPP1CC, SOCS1, TRAF2, APP, IKBKB, STAT5A,
TRIM24, CCNYL1, UBE2D3, TRAF6, AKT1, CCNT2, HSPA4, DYNLL1, ULK1, PLK5, ALK, FER, STK32C, BRD4, INSRR, MAP3K4, EPHA4, VRK1, DMPK, TUBA1A, MAP3K6, TEX14, ANKRD49, LMTK1, PRKG1,
HIPK1, ROCK2, YWHAZ, PAN3, CSNK1E, ADNP2, EPHA10, MARK2, PDPK1, DNM1, PTPN11, CACUL1, SYK, DYRK4, PRKY, HECTD1, HDAC2, MYLK, CCND1, MAP3K11, CAD, RBM48, TGFBR2, COPB1, BTK,
PPP2CB, MAP3K21, RPS6KA4, SUMO1, FLT4, YWHAH, RPS6KA2, KRIT1, ITPR3, MAST1, ISG15, STT3B, H2BC17, ABTB2, CDK19, SIK3, SPTAN1, ANKMY2, NPR1, HSP90AA1, SRPK2, NCK2, MAPRE1, CDK5R1, NFKB1,
HNRNPD, TAB2, CDKL5, CREBBP, BCOR, PRKCH, PRKX, ZMYM2, PRKCB, DDR1, DYRK1A, TSSK6, CDC42BPA, RBL1, HSPA8, CCNA1, SHC1, ITK, CSNK1D, LRRK2, KDM2A, MED23, CAMKK2, PPM1A, ANKS1A,
RPS6KA3, MADD, CDK18, TYK2, AURKA, PAK3, PLK1, RBBP4, CCNB2, SRPK3, ANKAR, CDK11B, GNB4, LATS2, MAPK8IP3, H3C1, TNIK, PIK3R4, PRKCG, IRS4, CSNK1G3, RPS6KA5, MIB2, USP25, NXF1,
ANP32B, YWHAQ, MELK, LRRK1, PPP2R1A
